Organism: Homo sapiens
Source: miEAA, miRWalk GO mature

microRNAs (1):
hsa-miR-335-5p

microRNA set: GO0008048 calcium sensitive guanylate cyclase activator activity
